Ddx42
Mus musculus, miEAA, NPInter mature

microRNAs (5):
- mmu-miR-27a-3p
- mmu-miR-322-3p
- mmu-miR-465a-3p
- mmu-miR-465b-3p
- mmu-miR-465c-3p
